dephosphorylation
Homo sapiens, Gene Ontology annotations

The process of removing one or more phosphoric (ester or anhydride) residues from a molecule.

Identifier: GO:0016311
Parent terms: is a phosphate-containing compound metabolic process
Child terms with annotated genes: protein dephosphorylation (84); phosphoanandamide dephosphorylation (1); phospholipid dephosphorylation (43)
Aspect: biological process
Evidence codes: IDA direct assay; ISS sequence or structural similarity; TAS traceable author statement

Genes annotated directly (23):
- DUSP13B (dual specificity phosphatase 13B): involved in, IDA PMID:24531476
- DUSP4 (dual specificity phosphatase 4): involved in, IDA PMID:24531476
- EPHX2 (epoxide hydrolase 2): involved in, IDA PMID:12574508; IDA PMID:22217705
- DUSP3 (dual specificity phosphatase 3): involved in, IDA PMID:24531476
- DUSP28 (dual specificity phosphatase 28): involved in, IDA PMID:24531476
- DUSP10 (dual specificity phosphatase 10): involved in, IDA PMID:24531476
- DUSP12 (dual specificity phosphatase 12): involved in, IDA PMID:10446167; IDA PMID:24531476
- PDXP (pyridoxal phosphatase): involved in, IDA PMID:14522954; IDA PMID:8132548
- THTPA (thiamine triphosphatase): involved in, IDA PMID:11827967
- DUSP8 (dual specificity phosphatase 8): involved in, ISS
- DUSP15 (dual specificity phosphatase 15): involved in, IDA PMID:24531476
- PPP3CB (protein phosphatase 3 catalytic subunit beta): involved in, TAS PMID:2556704
- ALPI (alkaline phosphatase, intestinal): involved in, ISS
- DUSP5 (dual specificity phosphatase 5): involved in, IDA PMID:24531476
- EPM2A (EPM2A glucan phosphatase, laforin): involved in, IDA PMID:18617530
- DUSP23 (dual specificity phosphatase 23): involved in, IDA PMID:24531476
- DUSP13A (dual specificity phosphatase 13A): involved in, IDA PMID:24531476
- DUSP18 (dual specificity phosphatase 18): involved in, IDA PMID:24531476
- DUSP16 (dual specificity phosphatase 16): involved in, IDA PMID:24531476
- PTPRC (protein tyrosine phosphatase receptor type C): involved in, ISS
- PPP3CA (protein phosphatase 3 catalytic subunit alpha): involved in, TAS PMID:2556704
- NT5C (5', 3'-nucleotidase, cytosolic): involved in, IDA PMID:10681516
- PTPRB (protein tyrosine phosphatase receptor type B): involved in, IDA PMID:19116766; IDA PMID:19136612

Further genes annotated to more specific terms (112):
PLPPR3, PTPN13, PLPP6, PTPN6, PPP1CA, PLPP4, PPM1A, MTMR1, PTPN22, PTPRF, SACM1L, DUSP29, DUSP2, PPP2R3B, PTEN, INPP5F, PTPRU, CTDNEP1, PIP4P2, PLPPR1, PTPRT, CDC14B, MTMR9, IMPA1, PTPRE,
PPM1M, PPP1CB, INPP5B, CTDP1, PTPN1, DAPP1, BPNT2, MTMR3, SDHAF2, BPNT1, PTPN2, PTPN14, PTPN11, PPP6C, PLPPR5, PTPRZ1, OCRL, PPP5C, DUSP6, PPP1CC, DUSP26, MTMR8, PIP4P1, PTPN9, PPP2R2A,
PPP3CC, PTPN7, DUSP11, MTMR4, INPP5J, PTPN5, PTPRS, SSH2, DUSP9, MTMR2, PPM1D, PDP1, INPP1, INPP5K, SBF1, MTM1, INPPL1, CTDSP2, PTPRH, PLPP2, PTPRN2, DUSP7, SGPP1, PTPRJ, DUSP21,
INPP5E, SYNJ1, STK11, INPP5D, PPP2R3A, PTPN18, INPP5A, SYNJ2, FIG4, PPP2CA, PPP1R12A, PPM1B, PTPRR, TNS2, IMPA2, PTPN4, PPM1E, BTRC, PTPN12, MTMR6, PPP2CB, PTPRK, TPTE, CTTNBP2NL, PLPP5,
SGPP2, ACP4, CTDSP1, DUSP1, PPM1G, PLPP1, PLPPR2, PLPP3, PTPN21, SSH1, MTMR7, FBXW11
